Transcription factor: HIF1A (hypoxia inducible factor 1 subunit alpha)
Species: Homo sapiens
Database: ChEA3 tissue library, pancreas
Content: genes co-expressed with the factor in samples of this tissue

Co-expressed genes (300):
SEL1L3, CLINT1, MYO1B, CCDC6, PTPRK, ATP1A1, AP1G1, CFTR, IFNAR1, GNG12, XPR1, NAMPT, PTP4A1, MFSD6, AHCYL1, ACSL4, OSBP, NBR1, GOLPH3, IL6ST, TMEM87B, ATRN, CD59, GLIS3, IL1R1,
PDCD6IP, TOM1L1, RBM47, CD2AP, AFF4, CRP, SETD7, EHF, SUSD6, AKR1C2, ERLIN2, TRAM1, GSR, SPP1, PAPOLA, CCDC47, JAK1, YTHDF3, AKR1C1, RALGAPA2, PDGFD, PTBP3, SEPTIN2, CYP7B1, SERINC3,
EFCAB14, AKR1C3, NR1H4, SEC24B, CPD, USO1, HSD17B4, AFF1, GALNT3, RALGAPB, NSF, NCOA7, PLPP6, TACC1, PRRC1, AGFG1, ACVR1, VTCN1, NFE2L2, CLDN12, EXD2, CDC50B, NRP1, RP11-1036E20.7, ZMYND11,
IQGAP1, CTSO, PITRM1, MFAP3, EDEM1, RIMOC1, SDR42E1, ATP1B1, SERPINA3, TNFSF11, NCMAP, KCTD3, AOX1, OTUD4, TGOLN2, ABHD2, UGDH, TNFSF10, ANXA4, CPNE3, ADAM9, DEFB1, DENND11, SGPP2, UGT2A3,
TC2N, SLC31A1, EDEM3, CASP7, RAB14, PLS1, PTGFRN, CEACAM7, ATG2B, DCDC2, SLC4A4, TM9SF3, GSTA7P, CYB561D1, BMPR2, TAB2, CLTC, SNX19, CFB, MAP2, SORT1, BEND7, LAMP2, GK, SOS2,
COBLL1, SLC11A2, AKAP11, MYO5B, SLC39A6, ARCN1, NTN4, WASHC5, TNKS2, SLC34A2, SLC3A1, MTUS1, TAPT1, TM9SF2, ARFIP1, DUSP16, UBR3, GSK3B, LIG4, SLC7A11, API5, NCKAP1, CREB3L2, GSTA1, TBC1D22B,
TLR3, NR5A2, MMUT, CREG1, CTC-429P9.4, SSR1, NFKBIZ, NIPAL2, TEX2, AP5M1, TP53INP2, ACO1, CTNND1, SCARB2, AC005336.4, SEC24D, NR3C2, UBQLN2, BTRC, ERAP1, C6orf89, PSEN1, CGGBP1, ATP13A3, PDZD8,
ATP10D, EFR3A, PPTC7, ZFP3, DCTN4, GIPC2, ATF6, TTC9, SIK2, RAB3GAP2, TMEM168, ABCD3, ATP9A, SPTLC1, ZDHHC2, VEZF1, ARFGEF2, COPB2, APCS, IFNGR1, XBP1, DYRK2, CD46, GPR107, UFL1,
G3BP2, CD44, ATP2C1, SLC25A24, ARFGEF1, EIF4EBP2, KLHL2, TMBIM6, REG1B, GAREM1, PALM2AKAP2, NFIL3, HGD, MEGF9, TSLIG3A, AL022345.7, LPGAT1, GCLC, WLS, CMTM4, PDE8A, PAFAH1B1, CMPK1, CDC50A, DIP2B,
FYCO1, MAP7, DYNLL2, KIDINS220, COPG2, STEAP4, MRFAP1, MED1, SYPL1, TAF13, TNKS, STAM2, WASL, SEPHS2, LHFPL2, BICC1, SERPINA1, DDO, CCL2, SLC16A7, TEX261, CTDSP2, VNN2, SERPINA5, DERL1,
ADAR, UTP3, NFKB1, SEC63, MMAA, PCYOX1, PIK3R4, GOLPH3L, TNFRSF21, FAM120B, SMAD1, COPA, PKD2, POLR2B, MAPK1, GPRC5B, ZBTB38, OCRL, SEL1L, TMEM181, SOCS5, KLHDC10, LYSMD3, SRPRA, ARHGEF12,
KIF3B, TMED10, GNS, SDCBP, GCNT4, PUM2, PLSCR4, SOAT1, USP38, CTNNA1, TRAF6, TOP2B, PPP3CB, HADHA, FAM107B, FHIP2A, CHP1, ZMPSTE24, ATP7A, PCNX1, GCG, RDH11, PPP2CB, PUM1, RAB5B
